# PMC3930188-813067.f1.pdf-156-ZBTB4 ZBTB4

Organism: Homo sapiens
Source: Enrichr library Rummagene transcription factors
Set type: gene sets mined from supplementary tables of open-access papers
Resource: https://rummagene.com/

Genes (73):
ZDHHC21 ZDHHC14 ZDHHC18 ZC4H2 ZC3H7A ZEB2 ZCCHC7 ZDHHC20 ZFP64 ZC3H3 ZC3H11B ZBTB48 ZDHHC9 ZC3H11A ZNF112 ZBTB5 ZBTB8A ZCCHC14 ZCCHC24 ZDHHC17 ZFP62 ZDHHC2 ZFX ZEB1 ZFAND2A
ZFR ZC3H18 ZC3H4 ZBTB42 ZDHHC11 ZBTB7A ZFYVE16 ZFAND3 ZDHHC12 ZCCHC2 ZC3H13 ZFPM1 ZBTB7B ZCCHC3 ZDHHC7 ZFP28 ZDHHC6 ZC3H14 ZFC3H1 ZFPL1 ZFP37 ZDHHC5 ZDHHC3 ZFPM2 ZFP36L1
ZFAND5 ZFYVE1 ZC3HAV1L ZDHHC11B ZER1 ZFHX3 ZFAND2B ZC3H8 ZCCHC8 TUT4 ZBTB43 ZFAND6 TUT7 ZCRB1 ZDHHC1 ZFP82 ZFP1 ZBTB44 ZFHX4 ZFP91 ZBTB40 ZNF106 ZDHHC23

Study: PMC3930188
